# NFE2L2 (NFE2 like bZIP transcription factor 2)

Organism: Homo sapiens
Source: ChEA3 tissue library, osteoblast
Content: genes co-expressed with the factor in samples of this tissue

Co-expressed genes (300):
WASL HGSNAT ZMYND11 PJVK FYRD1 VPS36 LHFPL6 ZNF10 ALDH1L2 MIA3 ZNF577 FNBP1 NCOA7 MPHOSPH8 FBXO11 PRDM2 HEATR5A PTPN21 BIVM MARF1 USP25 PEAK1 WASF1 RNF146 RNF103
UBXN4 RANBP9 ATF7 EIF4G3 KIAA0232 FBXL7 ZBED3 ZNF655 CRTC3 ZNF302 WASF2 ATP6AP2 CLCC1 AC068279.3 ARL6IP5 TMEM43 PSAT1 FSTL1 CRIPAK ZNF248 GLIS2 GLT8D1 WIPF1 PTPRA CRYGS
TRIM4 SUSD6 FAM8A1 RCBTB2 RALGAPB RNF170 TMEM168 TMEM267 RPS4XP16 ITFG1 NAPEPLD CPQ KIAA1217 SLC30A1 LMBRD1 PIGK SLC38A2 ZNF181 RHBDD1 SH3YL1 CTD-2623N2.3 SLC35A1 SRSF11 RBMS1 ADSS2
GPX8 BACE1 XPOT R3HDM2 LEPROT SAXO4 PPIC SPIN3 PTPRM NSD3 KMT5B TAF1 FBN1 ZKSCAN1 LATS1 RP11-795F19.5 SIDT2 CMKLR1 RBM39 PABPC4 COPZ2 SEC63 SLC37A3 RP11-835E18.4 SKI
TMEM184C TM2D3 ZNF25 SLC12A1 ZFAND5 GTF2I TRPA1 AHCYL1 RNF135 ZNF449 VPS26B CTTNBP2NL MOSMO TCF7L2 ADCY10P1 ZNF137P HSPG2 FAN1 ETFDH RNF13 NEK1 GSTA4 ADD3 WBP1L UBTD2
COLQ C6orf89 GORAB CROT SUPT7L CD27 SYPL1 RAB30 PIWIL4 HEG1 PPIEL UBE2H SSPN CAMKK2 LAPTM4A IGF1R EPHX1 RCBTB1 TTC17 IFNAR1 SOS1 CGGBP1 ARMCX2 TEAD1 ADAMTS10
NUB1 CASTOR1 ZBED5 RBP5 PABIR1 TBCEL VN1R83P CCDC146 PHLDB1 PARVA GABPA SESTD1 DCAF17 ZNF84 ZNF862 FEM1B AC138969.4 LATS2 CCPG1 ZMAT3 TIMP2 OTUD4 SENP6 ERCC6 KDM1B
PPP4R3B MYLK4 APP CCN2 TRMT13 RP11-49C9.2 INPP4A AC074141.3 ABCC1 PREPL CD164 PAPSS1 TMEM167B SLC23A2 GALNT1 BICRAL ZNF418 CSAD MAN2A2 ULK2 MMAA ZNF582 NOL8 DCAF8 COL1A1
MDFIC KLF9 PRRX1 ADCY6 ZNF224 CYB561D1 CTSO PLEKHG4 ITGBL1 FAM13B GPBP1L1 TSTD2 TCEA1 KCTD12 RP11-949J7.8 FKTN KIF28P OVGP1 MASP2 MEGF9 UBAC2 NEO1 RNASEL AMZ2P1 PTPRG
PAFAH1B1 TRAM1 CACNA1C PCDHB14 ABHD4 ACVR1 BAG2 KLHDC1 ZFC3H1 LPGAT1 VAMP4 ZNF783 TREX2 LIMA1 SNX19 SLC9A5 ARHGEF10 MN1 ZKSCAN8 ZC3H12B ZNF621 ZNF605 RP11-295K3.1 GPR107 NEK9
RIMKLB PDGFRB TMEM260 FNBP4 GHR TMX3 TMEM254 ZNF664 WNK1 WIPF2 LURAP1L MAP4K5 CAMSAP2 ZNF154 SAV1 GLUD1P3 MARCHF6 RAB14 CCDC39 PDCD4 POGZ TUBE1 RAPH1 PIGG PLSCR4
ARHGAP21 AHCYL2 SLC25A43 ANKRD29 NDFIP1 ABCC5 OGA BMS1P3 RIMOC1 CXXC5 ZNF615 NEMF ATRN ITGA11 AFAP1 PRDX1P1 ZSCAN21 FEZ1 CEP126 RP11-295P9.13 ECM2 NAALADL2 IFNGR1 RGL4 PPM1A
